intracranial aneurysm
Mus musculus, Alliance of Genome Resources disease annotations

Abnormal outpouching in the wall of intracranial blood vessels. Most common are the saccular (berry) aneurysms located at branch points in CIRCLE OF WILLIS at the base of the brain. Vessel rupture results in SUBARACHNOID HEMORRHAGE or INTRACRANIAL HEMORRHAGES. Giant aneurysms (>2.5 cm in diameter) may compress adjacent structures, including the OCULOMOTOR NERVE. (From Adams et al., Principles of Neurology, 6th ed, p841)

Identifier: DOID:10941
Synonyms: Anterior Cerebral Artery Aneurysm; Anterior Communicating Artery Aneurysm; Basilar Artery Aneurysm; basilar artery aneurysms; Berry Aneurysm; Berry Aneurysms
Parent terms: is a intracranial arterial disease; is a cerebral arterial disease; is a Aneurysm
Child terms with annotated genes: intracranial berry aneurysm (1)
Evidence codes: IEA electronic annotation

Associated genes (33):
- Ager (advanced glycosylation end product-specific receptor): marker via orthology, IEA based on Ager (Rno)
- Aoc3 (amine oxidase, copper containing 3): marker via orthology, IEA based on Aoc3 (Rno)
- Arhgef17 (Rho guanine nucleotide exchange factor 17): implicated via orthology, IEA based on arhgef17 (Dre)
- Bcl2 (B cell leukemia/lymphoma 2): implicated via orthology, IEA based on BCL2 (Hsa)
- Ccl2 (C-C motif chemokine ligand 2): marker via orthology, IEA based on Ccl2 (Rno)
- Ccn1 (cellular communication network factor 1): marker via orthology, IEA based on Ccn1 (Rno)
- Col1a2 (collagen, type I, alpha 2): implicated via orthology, IEA based on COL1A2 (Hsa)
- Col22a1 (collagen, type XXII, alpha 1): implicated via orthology, IEA based on COL22A1 (Hsa)
- Cst3 (cystatin C): marker via orthology, IEA based on CST3 (Hsa), Cst3 (Rno)
- Ctsb (cathepsin B): marker via orthology, IEA based on CTSB (Hsa), Ctsb (Rno)
- Ctsk (cathepsin K): marker via orthology, IEA based on CTSK (Hsa), Ctsk (Rno)
- Ctss (cathepsin S): marker via orthology, IEA based on CTSS (Hsa), Ctss (Rno)
- Edn1 (endothelin 1): marker via orthology, IEA based on EDN1 (Hsa)
- Eng (endoglin): implicated via orthology, IEA based on ENG (Hsa)
- Il6 (interleukin 6): implicated via orthology, IEA based on IL6 (Hsa)
- Klf5 (Kruppel-like transcription factor 5): marker via orthology, IEA based on KLF5 (Hsa)
- Kmt2d (lysine (K)-specific methyltransferase 2D): implicated via orthology, IEA based on KMT2D (Hsa)
- Mir143 (microRNA 143): marker via orthology, IEA based on MIR143 (Hsa)
- Mir145a (microRNA 145a): marker via orthology, IEA based on MIR145 (Hsa)
- Mmp12 (matrix metallopeptidase 12): implicated via orthology, IEA based on MMP12 (Hsa)
- Mmp14 (matrix metallopeptidase 14 (membrane-inserted)): marker via orthology, IEA based on MMP14 (Hsa)
- Mmp2 (matrix metallopeptidase 2): implicated via orthology, IEA based on MMP2 (Hsa) | marker via orthology, IEA based on MMP2 (Hsa), Mmp2 (Rno)
- Mmp9 (matrix metallopeptidase 9): implicated via orthology, IEA based on Mmp9 (Rno); IEA based on MMP9 (Hsa) | marker via orthology, IEA based on MMP9 (Hsa), Mmp9 (Rno)
- Nos3 (nitric oxide synthase 3, endothelial cell): marker via orthology, IEA based on Nos3 (Rno)
- Pkd1 (polycystin 1, transient receptor potential channel interacting): implicated via orthology, IEA based on PKD1 (Hsa)
- Pkd2 (polycystin 2, transient receptor potential cation channel): implicated via orthology, IEA based on PKD2 (Hsa)
- Sox17 (SRY (sex determining region Y)-box 17): implicated via orthology, IEA based on SOX17 (Hsa) | marker via orthology, IEA based on SOX17 (Hsa)
- Timp1 (tissue inhibitor of metalloproteinase 1): marker via orthology, IEA based on Timp1 (Rno)
- Timp2 (tissue inhibitor of metalloproteinase 2): marker via orthology, IEA based on Timp2 (Rno)
- Tnf (tumor necrosis factor): implicated via orthology, IEA based on Tnf (Rno)
- Vcan (versican): implicated via orthology, IEA based on VCAN (Hsa)
- Vegfa (vascular endothelial growth factor A): marker via orthology, IEA based on VEGFA (Hsa)
- Vwf (Von Willebrand factor): marker via orthology, IEA based on VWF (Hsa)

Further genes annotated to more specific terms (1):
Thsd1
